box C/D sno(s)RNA 3'-end processing
Caenorhabditis elegans, Gene Ontology annotations

Any process involved in forming the mature 3' end of a box C/D RNA molecule.

Identifier: GO:0000494
Synonyms: box C/D RNA 3' end processing
Parent terms: is a sno(s)RNA 3'-end processing; is a box C/D sno(s)RNA processing
Aspect: biological process
Evidence codes: IBA biological aspect of ancestor

Genes annotated directly (1):
- fib-1 (rRNA 2'-O-methyltransferase fibrillarin): involved in, IBA
